# L-kynurenine:2-oxoglutarate transaminase activity

Organism: Sus scrofa
Source: Gene Ontology annotations
Aspect: molecular function
Evidence codes: IBA biological aspect of ancestor; IEA electronic annotation

Catalysis of the reaction: 2-oxoglutarate + L-kynurenine = H2O + kynurenate + L-glutamate. The product 4-(2-aminophenyl)-2,4-dioxobutanoate is converted into kynurenate by a spontaneous reaction. Also acts on 3-hydroxykynurenine to form xanthurenate.

Genes annotated directly (4):
- GOT2 (glutamic-oxaloacetic transaminase 2): enables, IEA
- AADAT (aminoadipate aminotransferase): enables, IEA; IBA
- KYAT3 (kynurenine aminotransferase 3): enables, IEA
- KYAT1 (kynurenine aminotransferase 1): enables, IEA; IBA

Identifier: GO:0016212
Synonyms: kynurenine-oxoglutarate aminotransferase activity; kynurenine-oxoglutarate transaminase activity
Parent terms: is a transaminase activity
